GO term: nucleolar exosome (RNase complex)
Species: Homo sapiens
Database: Gene Ontology annotations
Description: A ribonuclease complex that has 3-prime to 5-prime distributive hydrolytic exoribonuclease activity and in some taxa (e.g. yeast) endoribonuclease activity, producing 5-prime-phosphomonoesters. Participates in a multitude of cellular RNA processing and degradation events preventing nuclear export and/or translation of aberrant RNAs. Restricted to processing linear and circular single-stranded RNAs (ssRNA) only. RNAs with complex secondary structures may have to be unwound or pre-processed by co-factors prior to entering the complex, esp if the 3-prime end is structured.
Identifier: GO:0101019
Parent terms: is a nuclear exosome (RNase complex); part of nucleolus
Aspect: cellular component
Evidence codes: NAS non-traceable author statement

Genes annotated directly (10):
- EXOSC8 (exosome component 8): part of, NAS PMID:20531386
- EXOSC5 (exosome component 5): part of, NAS PMID:20531386
- EXOSC7 (exosome component 7): part of, NAS PMID:20531386
- EXOSC3 (exosome component 3): part of, NAS PMID:20531386
- EXOSC9 (exosome component 9): part of, NAS PMID:20531386
- EXOSC2 (exosome component 2): part of, NAS PMID:20531386
- EXOSC10 (exosome component 10): part of, NAS PMID:20531386
- EXOSC6 (exosome component 6): part of, NAS PMID:20531386
- EXOSC4 (exosome component 4): part of, NAS PMID:20531386
- EXOSC1 (exosome component 1): part of, NAS PMID:20531386
